Gene list: PMC2747008__F12
Species: Homo sapiens
Database: Harmonizome dataset PFOCR Pathway Figure Associations 2023
Description: Induction of IFNB and the Innate Antiviral Response in Myeloid Cells Occurs through an IPS-1-Dependent Signal That Does Not Require IRF-3 and IRF-7 (Pathway Figure Optical Character Recognition, )
Study: PMC2747008
Link: https://pfocr.wikipathways.org/figures/PMC2747008__F12.html
Set type: pathway

Genes (14):
TRAF6, IRF7, STAT2, IRF3, JUN, TRAF3, JAK1, IRF9, TYK2, ATF2, STAT1, IFNAR2, TBK1, IFNAR1
